Organism: Mus musculus
Source: Gene Ontology annotations
Aspect: biological process
Evidence codes: IEP expression pattern

Genes annotated directly (1):
- Aqp1 (aquaporin 1): involved in, IEP PMID:18618131

GO term: metanephric descending thin limb development
The process whose specific outcome is the progression of the metanephric descending thin limb over time, from its formation to the mature structure. The metanephric descending thin limb is a part of the metanephric loop of Henle situated just after the proximal straight tubule (S3). It extends to the tip of the metanephric loop of Henle.
Identifier: GO:0072220
Parent terms: is a descending thin limb development; part of metanephric loop of Henle development
